Organism: Homo sapiens
Source: Enrichr library Rare Diseases GeneRIF ARCHS4 Predictions
Set type: genes associated with a disease
Resource: https://www.ncbi.nlm.nih.gov/gene/about-generif

Genes (200):
AADACL2, ABCA12, ADGRF4, AGAP3, AGRN, AKT1S1, ALOX12B, ALOXE3, AMOTL1, ANXA8L1, AQP3, ARHGAP23, ASPRV1, ATP13A3, BPIFC, CALML3, CAPNS2, CASP14, CD9, CDC42BPB, CDC42EP1, CDH3, CDSN, CEBPB, CENPB,
CEP170B, CERS3, CLCA2, CLTB, CNOT12, COL17A1, COL8A2, CPEB2, CSTA, CTC-518B2.8, CTSB, CWH43, CYFIP1, DEFB4A, DMKN, DSC1, DSC2, DSC3, DSG1, DSG3, DSP, DUOXA1, DVL1, EMP1, ENDOU,
EPOP, ERF, FAM25G, FAT2, FBXL19, FGFBP1, FOSL2, GAS1, GIPC1, GJB3, GJB5, GJB6, GLTP, GM2A, GPR87, GRHL3, HAL, HR, HTRA1, IER3, IFFO2, IL36G, IL36RN, INF2, IRF2BP1,
IRF6, ITGB5, ITPKC, IVL, JUP, KCTD11, KIF13A, KIF1C, KLF16, KLF5, KLK5, KLK7, KPLCE, KPRP, KRT1, KRT14, KRT16, KRT17, KRT5, KRT6A, KRT6B, KRT6C, KRT75, KRT77, KRTDAP,
LAD1, LAMP1, LCE1E, LCE1F, LCE2A, LCE2B, LCE2C, LCE2D, LCE6A, LGALS7, LHFPL2, LORICRIN, LY6G6C, LYPD3, MAFG, MAP3K6, MEPCE, METRNL, MICALL1, MMP14, MYO1B, NACC1, NCCRP1, NECTIN1, NECTIN2,
NFE2L1, NIBAN2, NIPAL4, NPTN, PERP, PFKFB3, PGLYRP3, PGLYRP4, PI3, PI4K2A, PIM3, PKP1, PKP3, PLEKHM2, PNLIPRP3, PPARD, PPL, PTHLH, RAB7B, RAD23B, RARG, RP1-20N18.10, S100A7, S100A7A, SACK1B,
SACK1C, SACK1G, SACK1H, SASH1, SBSN, SCAF1, SCEL, SDC1, SERPINB12, SERPINB13, SERPINB4, SERPINB5, SFN, SH3PXD2B, SHB, SIRPA, SLC4A2, SLC7A1, SNX33, SNX9, SPHK1, SPINK5, SPRR1A, SPRR1B, SPRR2A,
SPRR2B, SPRR2D, SPRR2E, SPRR2G, SPSB1, SRC, SRXN1, STK24, TAOK2, TGM1, TJP2, TMBIM1, TMEM63B, TOB2, TP63, TRIM29, TRIP10, WFDC5, XG, ZBTB7A, ZC3H12A, ZDHHC5, ZNF503, ZNF703, ZNF750

Gene set: Oculodentodigital dysplasia
